MP_MUSCLE_DEGENERATION
Mus musculus, MSigDB 2026.2.Mm, Mammalian Phenotype Ontology

pathological deterioration of muscle tissue, often accompanied by loss of function

Exact source: MP:0000749

Members (57):
- Acvr1 (activin A receptor, type 1)
- Ank1 (ankyrin 1, erythroid)
- App (amyloid beta precursor protein)
- Arsb (arylsulfatase B)
- Asnsd1 (asparagine synthetase domain containing 1)
- Atxn1 (ataxin 1)
- Bag3 (BCL2-associated athanogene 3)
- Cacna1s (calcium channel, voltage-dependent, L type, alpha 1S subunit)
- Capn3 (calpain 3)
- Cav3 (caveolin 3)
- Cfl2 (cofilin 2, muscle)
- Chkb (choline kinase beta)
- Cisd2 (CDGSH iron sulfur domain 2)
- Col13a1 (collagen, type XIII, alpha 1)
- Coq8a (coenzyme Q8A)
- Ctns (cystinosis, nephropathic)
- Des (desmin)
- Dhrs7b (dehydrogenase/reductase 7B)
- Dmd (dystrophin, muscular dystrophy)
- Dysf (dysferlin)
- Epg5 (ectopic P-granules 5 autophagy tethering factor)
- Fkrp (fukutin related protein)
- Flnc (filamin C, gamma)
- Hat1 (histone aminotransferase 1)
- Hmbs (hydroxymethylbilane synthase)
- Hoxb1 (homeobox B1)
- Hoxc13 (homeobox C13)
- Hprt1 (hypoxanthine phosphoribosyltransferase 1)
- Hspb8 (heat shock protein family B (small) member 8)
- Ighmbp2 (immunoglobulin mu DNA binding protein 2)
- Itga7 (integrin alpha 7)
- Kdm1a (lysine (K)-specific demethylase 1A)
- Klhl31 (kelch-like 31)
- Ky (kyphoscoliosis peptidase)
- Lama2 (laminin, alpha 2)
- Large1 (LARGE xylosyl- and glucuronyltransferase 1)
- Lmna (lamin A)
- Myh4 (myosin, heavy polypeptide 4, skeletal muscle)
- Mymx (myomixer, myoblast fusion factor)
- Myof (myoferlin)
- Myoz1 (myozenin 1)
- Orai1 (ORAI calcium release-activated calcium modulator 1)
- Pacsin3 (protein kinase C and casein kinase substrate in neurons 3)
- Pfkm (phosphofructokinase, muscle)
- Plec (plectin)
- Pmp22 (peripheral myelin protein 22)
- Ppp1r13l (protein phosphatase 1, regulatory subunit 13 like)
- Ryr1 (ryanodine receptor 1, skeletal muscle)
- Samd1 (sterile alpha motif domain containing 1)
- Scn8a (sodium channel, voltage-gated, type VIII, alpha)
- Sgcb (sarcoglycan, beta (dystrophin-associated glycoprotein))
- Sgcd (sarcoglycan, delta (dystrophin-associated glycoprotein))
- Sgcg (sarcoglycan, gamma (dystrophin-associated glycoprotein))
- Synm (synemin, intermediate filament protein)
- Ttn (titin)
- Usp14 (ubiquitin specific peptidase 14)
- Zfp106 (zinc finger protein 106)
